Structure: RMGL
Species: Caenorhabditis elegans
Database: Alliance of Genome Resources curated wild-type expression
Description: Ring interneuron
Identifier: WBbt:0005017
Parent terms: is a head neuron; is a RMG

Genes expressed here (40):
- ncs-1 (Neuronal calcium sensor 1): (Nematoda Life Stage, in situ reporter) PMID:28143932; (Nematoda Life Stage, in situ reporter) PMID:11343658
- pik-1 (Pelle-like serine/threonine-protein kinase pik-1): (Nematoda Life Stage, in situ reporter) PMID:28099418
- ceh-41 (Homeobox domain-containing protein): (L4 larva Ce, in situ reporter) PMID:32814896
- pdf-1 (Pigment dispersing factor homolog pdf-1): (Nematoda Life Stage, in situ reporter) PMID:33378642; (Nematoda Life Stage, in situ reporter) PMID:23143519
- npr-1 (Neuropeptide receptor npr-1): (Nematoda Life Stage, in situ reporter) PMID:28143932; (Nematoda Life Stage, in situ reporter) PMID:19349961; 1 more
- dkf-2 (Serine/threonine-protein kinase dkf-2): (Nematoda Life Stage, in situ reporter) PMID:19671928
- glr-4 (GLutamate Receptor family (AMPA)): (Nematoda Life Stage, in situ reporter) PMID:11222641; (Nematoda Life Stage, in situ reporter) PMID:33378642
- unc-7 (Innexin;Innexin unc-7): (Nematoda Life Stage, in situ reporter) PMID:19621339
- malt-1 (Mucosa-associated lymphoid tissue lymphoma translocation protein 1): (Nematoda Life Stage, in situ reporter) PMID:32350248
- goa-1 (Guanine nucleotide-binding protein G(o) subunit alpha): (Nematoda Life Stage, in situ reporter) PMID:7886454
- ceh-74 (Homeobox domain-containing protein): (L4 larva Ce, in situ reporter) PMID:32814896
- flp-1 (SQPNFLRF-amide): (Nematoda Life Stage, in situ reporter) PMID:15236235
- glr-5 (GLutamate Receptor family (AMPA)): (Nematoda Life Stage, in situ reporter) PMID:11222641
- ceh-48 (One cut domain family member): (L4 larva Ce, in situ reporter) PMID:32814896
- nfki-1 (ANK repeat-containing protein nipk-1): (Nematoda Life Stage, in situ reporter) PMID:28099418
- lin-41 (Protein lin-41): (Nematoda Life Stage, expression assay) PMID:35622497
- sax-3 (Protein sax-3): (Nematoda Life Stage, in situ reporter) PMID:9458046; (Nematoda Life Stage, in situ reporter) PMID:33378642
- unc-62 (Homeobox protein unc-62): (L4 larva Ce, in situ reporter) PMID:32814896
- dop-5 (G-protein coupled receptors family 1 profile domain-containing protein): (Nematoda Life Stage, in situ reporter) PMID:27984591
- ceh-82 (Homeobox domain-containing protein): (L4 larva Ce, in situ reporter) PMID:32814896
- ceh-88 (Homeobox domain-containing protein): (L4 larva Ce, in situ reporter) PMID:32814896
- ilcr-2 (Interleukin cytokine receptor-related protein 2): (Nematoda Life Stage, in situ reporter) PMID:28099418
- flp-21 (GLGPRPLRF-amide): (Nematoda Life Stage, in situ reporter) PMID:19349961; (Nematoda Life Stage, in situ reporter) PMID:28143932
- ceh-21 (Homeobox protein ceh-21): (L4 larva Ce, in situ reporter) PMID:32814896
- ceh-20 (Homeobox protein ceh-20): (L4 larva Ce, expression assay) PMID:32814896
- ilcr-1 (Interleukin cytokine receptor-related protein 1): (Nematoda Life Stage, in situ reporter) PMID:28099418
- ceh-100 (Homeobox domain-containing protein): (L4 larva Ce, expression assay) PMID:32814896
- ceh-38 (Homeobox protein ceh-38;One cut domain family member): (L4 larva Ce, in situ reporter) PMID:32814896
- ceh-89 (Homeodomain-only protein): (L4 larva Ce, expression assay) PMID:32814896
- zag-1 (Zinc finger E-box-binding homeobox protein zag-1): (L4 larva Ce, in situ reporter) PMID:32814896
- ceh-30 (Homeobox protein ceh-30): (L4 larva Ce, in situ reporter) PMID:32814896
- ceh-13 (Homeobox protein ceh-13): (L4 larva Ce, in situ reporter) PMID:32814896
- ceh-44 (Homeobox protein cut-like ceh-44): (L4 larva Ce, expression assay) PMID:32814896
- avr-15 (Ig-like domain-containing protein;Neurotransmitter-gated ion-channel transmembrane domain-containing protein): (Nematoda Life Stage, in situ reporter) PMID:9312045
- ceh-39 (Homeobox protein ceh-39): (L4 larva Ce, in situ reporter) PMID:32814896
- unc-86 (Transcription factor unc-86): (L4 larva Ce, expression assay) PMID:32814896; (Nematoda Life Stage, immunohistochemistry) PMID:2257628; 1 more
- cam-1 (Tyrosine-protein kinase receptor cam-1): (Nematoda Life Stage, in situ reporter) PMID:10556063
- ceh-58 (Homeobox domain-containing protein): (L4 larva Ce, expression assay) PMID:32814896
- srab-12 (Serpentine Receptor, class AB (class A-like)): (Nematoda Life Stage, in situ reporter) PMID:15618405
- flp-5 (GAKFIRF-amide): (Nematoda Life Stage, in situ reporter) PMID:10612695; (Nematoda Life Stage, in situ reporter) PMID:28143932; 1 more
